Curated gene-disease associations, DisGeNET
Organism: Homo sapiens

Autosomal recessive limb girdle muscular dystrophy type 2S: TRAPPC11
Autosomal recessive myogenic arthrogryposis multiplex congenita: SYNE1
Autosomal recessive sideroblastic anemia: SLC25A38, HSPA9
Autosomal recessive spastic paraplegia type 59: USP8
Autosomal recessive spastic paraplegia type 67: PGAP1
Autosomal recessive spastic paraplegia type 70: MARS1
Avascular Necrosis of Femur Head: COL2A1, TRPV4, POMC
Avascular necrosis of bone: MMP2
Avellino corneal dystrophy: TGFBI, LPIN2
Avoidant Personality Disorder: SLC6A4
Axenfeld anomaly (disorder): COL4A1, FOXC1, PITX2
Axenfeld syndrome: COL4A1
Axenfeld-Rieger syndrome: PITX2, FOXC1, COL4A1
Ayazi syndrome: POU3F4
Azoospermia, Nonobstructive: SLC26A8
Azotemia: GH1, REN
B Virus Infection: NECTIN1, SCN8A, SCN9A
B-CELL EXPANSION WITH NFKB AND T-CELL ANERGY: CARD11
BAINBRIDGE-ROPERS SYNDROME: ASXL3
BAKER-GORDON SYNDROME: SYT1
BAND HETEROTOPIA: EML1
BARAITSER-WINTER SYNDROME 2: ACTG1
BARDET-BIEDL SYNDROME 10: BBS10
BARDET-BIEDL SYNDROME 11: TRIM32
BARDET-BIEDL SYNDROME 12: BBS12
BARDET-BIEDL SYNDROME 13: MKS1
BARDET-BIEDL SYNDROME 14 (disorder): CEP290, TMEM67
BARDET-BIEDL SYNDROME 15: WDPCP
BARDET-BIEDL SYNDROME 16: SDCCAG8
BARDET-BIEDL SYNDROME 17: LZTFL1
BARDET-BIEDL SYNDROME 18: BBIP1
BARDET-BIEDL SYNDROME 19: IFT27
BARDET-BIEDL SYNDROME 20: IFT74
BARDET-BIEDL SYNDROME 21: C8orf37
BARDET-BIEDL SYNDROME 5: BBS5
BARDET-BIEDL SYNDROME 6: MKKS
BARDET-BIEDL SYNDROME 7: BBS7
BARDET-BIEDL SYNDROME 8: TTC8
BARDET-BIEDL SYNDROME 9: BBS9
BARTTER SYNDROME, TYPE 4A: BSND
